CLK2 (CDC like kinase 2)
Homo sapiens, PTMsigDB

Category: kinase substrate sites curated by PhosphoSitePlus

Substrates and sites (2):
- PTPN1 (protein tyrosine phosphatase non-receptor type 1): S243; S50; S242
- PAGE4 (PAGE family member 4): S7; S73; S79; T71; T85; T94; T51; S9
